Organism: Danio rerio
Source: Alliance of Genome Resources disease annotations
Evidence codes: IEA electronic annotation

Associated genes (2):
- plecb (plectin b): implicated via orthology, IEA based on PLEC (Hsa), Plec (Mmu)
- pleca (plectin a): implicated via orthology, IEA based on PLEC (Hsa), Plec (Mmu)

Disease: epidermolysis bullosa simplex 5A Ogna type
An epidermolysis bullosa simplex characterized by skin blisters originating in the deepest areas of the basal cell cytoplasm just above the hemidesmosomes, skin bruising and that has material basis in heterozygous mutation in the PLEC1 gene on chromosome 8q24.
Identifier: DOID:0060736
Synonyms: EBS5A; EBS-O; EBSOG; Ebs-Og; epidermolysis bullosa simplex 1; epidermolysis bullosa simplex Ogna type
Parent terms: is a autosomal dominant disease; is a epidermolysis bullosa simplex
